iron ion homeostasis
Homo sapiens, Harmonizome dataset GO Biological Process Annotations 2015

Any process involved in the maintenance of an internal steady state of iron ions within an organism or cell. (Gene Ontology, GO_0055072)

Link: http://amigo.geneontology.org/amigo/term/GO:0055072
Set type: biological process

Genes (92):
ABCB6, ABCB7, ABCG2, ACO1, ALAS2, ANK1, ATP6AP1, ATP6V0A1, ATP6V0A2, ATP6V0A4, ATP6V0B, ATP6V0C, ATP6V0D1, ATP6V0D2, ATP6V0E1, ATP6V0E2, ATP6V1A, ATP6V1B1, ATP6V1B2, ATP6V1C1, ATP6V1C2, ATP6V1D, ATP6V1E1, ATP6V1E2, ATP6V1F,
ATP6V1G1, ATP6V1G2, ATP6V1G3, ATP6V1H, B2M, BDH2, BMP6, BTBD9, CP, CYBRD1, EPAS1, EPB42, ERFE, FBXL5, FECH, FLVCR1, FTH1, FTHL17, FTL, FTMT, FXN, GDF2, HAMP, HEPH, HFE,
HIF1A, HJV, HMOX1, HMOX2, HPX, HTT, HYAL2, IREB2, LCN2, LTF, MCOLN1, MELTF, MYC, NDFIP1, NEO1, NUBP1, PICALM, RHAG, SCARA5, SFXN1, SFXN2, SFXN3, SFXN4, SFXN5, SLC11A1,
SLC11A2, SLC22A17, SLC25A28, SLC25A37, SLC40A1, SLC46A1, SOD1, SOD2, STEAP1, STEAP2, STEAP3, STEAP4, TCIRG1, TF, TFR2, TFRC, TMPRSS6
